# cervical cancer (part 1 of 3)

Organism: Rattus norvegicus
Source: Rat Genome Database disease ontology annotations
Evidence codes: ISO sequence orthology

A female reproductive organ cancer that is located in the cervix.

Genes annotated directly (446):
- Col4a2: ISO from ClinVar PMID:22209247
- Trpv4: ISO from ClinVar PMID:25741868
- Ift81: ISO from ClinVar PMID:25741868
- Drp2 (dystrophin related protein 2): ISO from ClinVar PMID:28492532
- Ercc6: ISO from ClinVar PMID:25741868
- Xpc: ISO from ClinVar PMID:18414213
- Pum1: ISO from ClinVar PMID:25741868
- Plekhg2: ISO from ClinVar PMID:25741868
- Tnfaip3: ISO from ClinVar PMID:25741868
- Inpp5e: ISO from ClinVar PMID:25741868
- Cdan1: ISO from ClinVar PMID:16098079
- F12: ISO from ClinVar PMID:17576681
- Pomt1: ISO from ClinVar PMID:18414213
- Ehmt1: ISO from ClinVar PMID:28492532
- Card11: ISO from ClinVar PMID:25741868
- Nphp1: ISO from ClinVar PMID:25741868
- Mmp1: ISO from ClinVar | disease progression, ISO PMID:14550952
- Lig1: ISO from ClinVar PMID:24033266
- Synpo: ISO from ClinVar PMID:28492532
- Pole: ISO from ClinVar PMID:25741868
- Synj1: ISO from ClinVar PMID:25741868
- Cd247: ISO from ClinVar PMID:17170122
- Brca2: ISO from ClinVar PMID:11802209
- Bsg: ISO from ClinVar | disease progression, ISO PMID:18223224
- Hnrnpc: ISO PMID:19319956
- Utp4: ISO from ClinVar PMID:28492532
- Rab3gap1: ISO from ClinVar PMID:25741868
- Rnaseh2c: ISO from ClinVar PMID:25500883
- Braf (B-Raf proto-oncogene, serine/threonine kinase): ISO from ClinVar PMID:25741868
- Ndufs1: ISO from ClinVar PMID:28492532
- Ptpro: ISO from ClinVar PMID:25741868
- Fyb1 (FYN binding protein 1): ISO from ClinVar PMID:25741868
- Tecpr2: ISO from ClinVar PMID:25741868
- Adamts9 (ADAM metallopeptidase with thrombospondin type 1 motif, 9): ISO from ClinVar PMID:25741868
- Mthfr: susceptibility, ISO PMID:27771518
- Kdm3a: ISO from ClinVar | severity, ISO PMID:23492365
- Ryr2: ISO from ClinVar PMID:25741868
- Nprl3: ISO from ClinVar PMID:25741868
- Tfr2: ISO from ClinVar PMID:25741868
- Pten: ISO from ClinVar PMID:16199547
- Cd55: ISO PMID:9358772
- Parn: ISO from ClinVar PMID:25741868
- Sema3c: ISO from ClinVar PMID:25741868
- Ankk1: ISO from ClinVar PMID:25741868
- Nras: ISO PMID:14984964
- Dscaml1: ISO from ClinVar PMID:25741868
- Kremen1: ISO from ClinVar PMID:28492532
- Hmgcl: ISO from ClinVar PMID:25741868
- Prkdc: ISO from ClinVar PMID:28492532
- Vps35: ISO from ClinVar PMID:25741868
- Tgfb1: ISO from ClinVar PMID:25741868
- Pdgfra: ISO from ClinVar PMID:28492532
- mt-Atp6: ISO from ClinVar PMID:25741868
- Kmt2e: ISO PMID:25172963
- Nfs1: ISO from ClinVar PMID:28492532
- Cdh13 (cadherin 13): ISO from ClinVar; ISO PMID:17548682
- Vps45: ISO from ClinVar PMID:25741868
- Prepl: ISO from ClinVar PMID:25741868
- Por: ISO from ClinVar PMID:14758361
- Dip2c: ISO from ClinVar PMID:25741868
- Gli3: ISO from ClinVar PMID:25741868
- Pgm3: ISO PMID:508567
- Nt5c3a (5'-nucleotidase, cytosolic IIIA): ISO from ClinVar PMID:25741868
- P2rx2: ISO from ClinVar PMID:24033266
- Hps5: ISO from ClinVar PMID:25741868
- Itga3: ISO from ClinVar PMID:25741868
- Col6a1 (collagen type VI alpha 1 chain): ISO from ClinVar PMID:25741868
- Egln3: ISO from ClinVar PMID:25741868
- Phgdh (phosphoglycerate dehydrogenase): ISO from ClinVar PMID:25741868
- Med4: severity, ISO PMID:19911042
- Dnah5: ISO from ClinVar PMID:24033266
- Brd2: ISO from ClinVar PMID:28492532
- Ptk2: ISO from ClinVar | disease progression, ISO PMID:16638855
- Mars1: ISO from ClinVar PMID:25741868
- Gjb2: ISO from ClinVar PMID:12792423
- Cep290: ISO from ClinVar PMID:25741868
- Wnk4: ISO from ClinVar PMID:25741868
- Notch3: ISO from ClinVar PMID:20038773
- Fgfr3: ISO from ClinVar PMID:10
- Sptbn2 (spectrin, beta, non-erythrocytic 2): ISO from ClinVar PMID:25741868
- Pgap1: ISO from ClinVar PMID:24784135
- Ndufaf5: ISO from ClinVar PMID:25741868
- Atp13a2 (ATPase cation transporting 13A2): ISO from ClinVar PMID:18414213
- Slc25a22: ISO from ClinVar PMID:25741868
- Wnk1: ISO from ClinVar PMID:25741868
- Serpina1: ISO from ClinVar PMID:24033266
- Mmp13: ISO from ClinVar; ISO PMID:17243165
- Tpi1: ISO from ClinVar PMID:25741868
- Zfp469: ISO from ClinVar PMID:25741868
- Cd33: ISO from ClinVar PMID:25741868
- Glud1: ISO from ClinVar PMID:25741868
- Acot9: ISO from ClinVar PMID:25741868
- Abca1: ISO from ClinVar PMID:15935359
- Akt1: ISO from ClinVar PMID:25741868
- Hsd17b4: ISO from ClinVar PMID:25741868
- Snx10: ISO from ClinVar PMID:25741868
- Spg11: ISO from ClinVar PMID:25741868
- Cpt1a: ISO from ClinVar PMID:25741868
- Dse: ISO from ClinVar PMID:25741868
- Nup93: ISO from ClinVar PMID:25741868
- Gldc: ISO from ClinVar PMID:12126939
- Trip11: ISO from ClinVar PMID:25741868
- Actn4: ISO from ClinVar PMID:25741868
- Kcnd3: ISO from ClinVar PMID:11310586
- Otogl: ISO from ClinVar PMID:17576681
- Abcc2: ISO from ClinVar PMID:25741868
- Recql4 (RecQ like helicase 4): ISO from ClinVar PMID:17576681
- Alas2: ISO from ClinVar PMID:25741868
- Ptpn6: ISO PMID:18543080
- Lct: ISO from ClinVar PMID:25741868
- Gstt1: susceptibility, ISO PMID:18177825
- Cdh3: ISO from ClinVar PMID:28492532
- Timp4: disease progression, ISO PMID:15816637
- Arsl: ISO from ClinVar PMID:25741868
- Polr3a (RNA polymerase III subunit A): ISO from ClinVar PMID:25741868
- Bmp5: ISO from ClinVar PMID:28492532
- Tmem67: ISO from ClinVar PMID:17160906
- Pold1: ISO from ClinVar PMID:17576681
- Ranbp2: ISO from ClinVar PMID:28492532
- Mvk: ISO from ClinVar PMID:16835861
- Erbin: ISO from ClinVar PMID:25741868
- Rb1 (RB transcriptional corepressor 1): ISO from ClinVar PMID:28492532
- Pstpip1 (proline-serine-threonine phosphatase-interacting protein 1): ISO from ClinVar PMID:28492532
- Il1b: ISO from ClinVar | susceptibility, ISO PMID:25893807
- Mir21 (microRNA 21): severity, ISO PMID:32256824
- Dync2i2: ISO from ClinVar PMID:28492532
- Cdk20: ISO from ClinVar PMID:25741868
- Wdr73: ISO from ClinVar PMID:25741868
- Fbxw7: ISO from ClinVar PMID:28492532
- Lama5: ISO from ClinVar PMID:18594871
- Phykpl: ISO from ClinVar PMID:25741868
- Ctps1: ISO from ClinVar PMID:25741868
- Tapt1 (transmembrane anterior posterior transformation 1): ISO from ClinVar PMID:25741868
- Ift74: ISO from ClinVar PMID:28492532
- Rig1: ISO from ClinVar PMID:25741868
- Acacb: ISO from ClinVar PMID:28492532
- Cdc25a: ISO PMID:18299147
- Spag1: ISO from ClinVar PMID:25741868
- Hibch (3-hydroxyisobutyryl-CoA hydrolase): ISO from ClinVar PMID:16199547
- Tap2: ISO PMID:18248301 | susceptibility, ISO PMID:12648582
- Zap70: ISO from ClinVar PMID:28492532
- Mdc1: ISO PMID:21853275
- Tbc1d8b: ISO from ClinVar PMID:25741868
- Aars2: ISO from ClinVar PMID:25741868
- Ptprs: ISO from ClinVar PMID:25741868
- Ccdc78: ISO from ClinVar PMID:28492532
- Usp18: ISO from ClinVar PMID:25741868
- Sec24d: ISO from ClinVar PMID:25741868
- Vps13a: ISO from ClinVar PMID:25741868
- Xdh: ISO from ClinVar PMID:25741868
- Sptan1: ISO from ClinVar PMID:25741868
- Smad3 (SMAD family member 3): ISO from ClinVar PMID:17576681
- Flnb: ISO from ClinVar PMID:25741868
- Lamb2: ISO from ClinVar PMID:20556798
- Osbpl2: ISO from ClinVar PMID:24033266
- Col4a4: ISO from ClinVar PMID:19675380
- Ccdc88c: ISO from ClinVar PMID:28492532
- Fkbp10: ISO from ClinVar PMID:25741868
- Nop10: ISO from ClinVar PMID:25741868
- Lamc1: ISO from ClinVar PMID:25741868
- Trpc6: ISO from ClinVar PMID:28492532
- Timm50: ISO from ClinVar PMID:28492532
- Naa50: ISO from ClinVar PMID:25741868
- Pex1 (peroxisomal biogenesis factor 1): ISO from ClinVar PMID:25741868
- Cpt2: ISO from ClinVar PMID:10090476
- Aco2: ISO from ClinVar PMID:25741868
- Pot1: ISO from ClinVar PMID:25741868
- Igsf10: ISO from ClinVar PMID:25741868
- Jak3: ISO from ClinVar PMID:28492532
- Nf1: ISO from ClinVar PMID:25741868
- Col1a2 (collagen type I alpha 2 chain): ISO from ClinVar PMID:11007540
- Map4: ISO from ClinVar PMID:25741868
- Fermt3 (FERM domain containing kindlin 3): ISO from ClinVar PMID:28492532
- Adamts10: ISO from ClinVar PMID:25741868
- Itsn2: ISO from ClinVar PMID:28492532
- Pyroxd1: ISO from ClinVar PMID:25741868
- Map3k6: ISO from ClinVar PMID:25741868
- Csde1: ISO from ClinVar PMID:28492532
- Ebag9: ISO from ClinVar | disease progression, ISO PMID:16112176
- Kif26b: ISO from ClinVar PMID:25741868
- Stim1: ISO from ClinVar PMID:25741868
- Col5a2 (collagen type V alpha 2 chain): ISO from ClinVar PMID:28492532
- Vhl: ISO from ClinVar PMID:17024664
- Col1a1: ISO from ClinVar PMID:11317364
- RT1-Bb (RT1 class II, locus Bb): ISO from ClinVar | susceptibility, ISO PMID:16425277; ISO PMID:25893807
- Adamts13: ISO from ClinVar PMID:25741868
- Map2k6: ISO PMID:20980434
- Tor1aip1: ISO from ClinVar PMID:25741868
- Cyp51: ISO from ClinVar PMID:28492532
- Sil1: ISO from ClinVar PMID:25741868
- Dmd: ISO from ClinVar PMID:18583217
- C1qc: ISO from ClinVar PMID:25741868
- Vwf: ISO from ClinVar PMID:17190853
- Gfm2: ISO from ClinVar PMID:28492532
- Cubn: ISO from ClinVar PMID:25741868
- Sik1: ISO from ClinVar PMID:25741868
- Casp3: ISO PMID:18177927
- Hk1: ISO from ClinVar PMID:25741868
- Smad2: ISO from ClinVar; ISO PMID:12894231
- Eif4g1: ISO from ClinVar PMID:25741868
- Ahdc1: ISO from ClinVar PMID:28492532
- Ubr4: ISO from ClinVar PMID:25741868
- Fras1: ISO from ClinVar PMID:25741868
- Tnfrsf10b: ISO from ClinVar; ISO PMID:16271751
- Homer2 (homer scaffold protein 2): ISO from ClinVar PMID:25741868
- Cdk5rap2: ISO from ClinVar PMID:18414213
- Scarb1: ISO from ClinVar PMID:28492532
- Rps29: ISO from ClinVar PMID:25741868
- Dsp: ISO from ClinVar PMID:28492532
- Setbp1: ISO from ClinVar PMID:18414213
- Ppp2r3a: ISO from ClinVar PMID:25741868
- Trio: ISO from ClinVar PMID:17576681
- Dnah8: ISO from ClinVar PMID:25741868
- Acadsb: ISO from ClinVar PMID:16199547
- Rassf1: ISO from ClinVar; ISO PMID:18608185
- Sp110: ISO from ClinVar PMID:25741868
- Macf1: ISO from ClinVar PMID:25741868
- Dbt: ISO from ClinVar PMID:25741868
- Lrp4: ISO from ClinVar PMID:25741868
- Cep63 (centrosomal protein 63): ISO from ClinVar PMID:18414213
- Mvd: ISO from ClinVar PMID:25741868
- Cdc25c: ISO from ClinVar; ISO PMID:15289842
- Lacc1: ISO from ClinVar PMID:25741868
- Zfyve26: ISO from ClinVar PMID:25741868
- Cdk1: ISO PMID:18299147
- Rsph3: ISO from ClinVar PMID:28492532
- Nod2: ISO from ClinVar PMID:11875755
- Kcnj5: ISO from ClinVar PMID:25741868
- Sf3b4: ISO from ClinVar; ISO PMID:35853859 | severity, ISO PMID:35853859
- Tnf: susceptibility, ISO PMID:19823053
- Slc6a8: ISO from ClinVar PMID:15154114
- Wrn: ISO from ClinVar PMID:25741868
- Tnxb: ISO from ClinVar PMID:25741868
- Magt1: ISO from ClinVar PMID:25741868
- Fam98c (family with sequence similarity 98, member C): ISO from ClinVar PMID:28492532
- Itgb4: ISO from ClinVar PMID:11328943
- Mir152: ISO PMID:30131089
- Cfap418: ISO from ClinVar PMID:28492532
- Ep300: ISO from ClinVar PMID:25741868
- Trmu: ISO from ClinVar PMID:25741868
- Stt3a: ISO from ClinVar PMID:25741868
- Mme: ISO from ClinVar PMID:25741868
- Zc3h4: ISO from ClinVar PMID:25741868
- Notch1: ISO from ClinVar PMID:15472075
- Zfhx3: ISO from ClinVar; ISO PMID:11812077
- Gpc3: ISO from ClinVar PMID:25741868
- Tmem165: ISO from ClinVar PMID:28492532
- Flnc: ISO from ClinVar PMID:25741868
- Pigt (phosphatidylinositol glycan anchor biosynthesis, class T): ISO from ClinVar PMID:25741868
- Glis2: ISO from ClinVar PMID:25741868
- Bbs4 (Bardet-Biedl syndrome 4): ISO from ClinVar PMID:25741868
- Ndrg4: ISO from ClinVar PMID:28492532
- Ankrd11: ISO from ClinVar PMID:28492532
- Api5: disease progression, ISO PMID:10780674
- Pqbp1: ISO from ClinVar PMID:28492532
- Hps1: ISO from ClinVar PMID:25741868
- Ogdh: ISO from ClinVar PMID:28492532
- Septin9: ISO from ClinVar PMID:25741868
- Ccnf: ISO from ClinVar PMID:25741868
- Speg: ISO from ClinVar PMID:25741868
- Pex5: ISO from ClinVar PMID:25741868
- Myh14: ISO from ClinVar PMID:24033266
- Nr3c2: ISO from ClinVar PMID:16972228
- Ak2: ISO from ClinVar PMID:28492532
- Csmd3: ISO from ClinVar PMID:25741868
- Dnah6: ISO from ClinVar PMID:28492532
- Lss: ISO from ClinVar PMID:25741868
- Cdin1 (CDAN1 interacting nuclease 1): ISO from ClinVar PMID:25741868
- Tbxas1: ISO from ClinVar PMID:25741868
- Kcnq4: ISO from ClinVar PMID:24033266
- Tdp1: ISO from ClinVar PMID:25741868
- Scn8a: ISO from ClinVar PMID:28492532
- Ap5z1 (adaptor related protein complex 5 subunit zeta 1): ISO from ClinVar PMID:25741868
- Limk1: ISO from ClinVar PMID:25741868
- Neb: ISO from ClinVar PMID:25203624
- Itch: ISO from ClinVar PMID:25741868
- Msh6: ISO from ClinVar PMID:25741868
- Phka2: ISO from ClinVar PMID:17689125
- Dld: ISO from ClinVar PMID:25741868
- Tap1: ISO from ClinVar; ISO PMID:18248301 | susceptibility, ISO PMID:12648582
- Vps13b: ISO from ClinVar PMID:16648375
- Setd2: ISO from ClinVar PMID:25741868
- Tctn1: ISO from ClinVar PMID:25741868
- Gnpat: ISO from ClinVar PMID:25741868
- Fat1: ISO from ClinVar PMID:25741868
- Itga7: ISO from ClinVar PMID:24033266
- Calm1: ISO from ClinVar PMID:28492532
- Agrn: ISO from ClinVar PMID:25741868
- Npc1: ISO from ClinVar PMID:16098014
- Mpzl2: ISO from ClinVar PMID:25741868
- Ephb4: ISO from ClinVar PMID:25741868
- Exo1: ISO from ClinVar PMID:28492532
- Otof: ISO from ClinVar PMID:19250381
- Arid1a (AT-rich interaction domain 1A): ISO from ClinVar PMID:30343899
- Sbds: ISO from ClinVar PMID:12496757
- Serpinh1: ISO from ClinVar PMID:25741868
- Mcph1: ISO from ClinVar PMID:25741868
- Sord (sorbitol dehydrogenase): ISO from ClinVar PMID:25741868
- Tns2: ISO from ClinVar PMID:28492532
- Pik3cd: ISO from ClinVar PMID:25741868
- Wdr36: ISO from ClinVar PMID:28492532
- Ang (angiogenin): ISO PMID:11299848
- Elmod3 (ELMO domain containing 3): ISO from ClinVar PMID:25741868
- RT1-Hb-ps1: ISO from ClinVar | susceptibility, ISO PMID:17349874
- Hoxb13: ISO PMID:16803519
- Pacs1: ISO from ClinVar PMID:25741868
- Xrcc1: ISO from ClinVar; ISO PMID:18851872
- Mycbp2: ISO from ClinVar PMID:25741868
- Nup205: ISO from ClinVar PMID:25741868
- Rpa1: ISO from ClinVar PMID:25741868
- Prkn: disease progression, ISO PMID:28631565
- Lrp5 (LDL receptor related protein 5): ISO from ClinVar PMID:15024691
- Kmt2a: ISO PMID:22926525
- Galns: ISO from ClinVar PMID:28492532
- Slc17a5: ISO from ClinVar PMID:25741868
- Ttn: ISO from ClinVar PMID:23861362
- Ifih1: ISO from ClinVar PMID:25741868
- Mtr: ISO from ClinVar PMID:25741868
- C2cd3: ISO from ClinVar PMID:25741868
- P3h1: ISO from ClinVar PMID:25741868
- Plec: ISO from ClinVar PMID:25741868
- Dsg2: ISO from ClinVar PMID:24033266
- Espn: ISO from ClinVar PMID:24033266
- Dock8: ISO from ClinVar PMID:24033266
- Gpt2: ISO from ClinVar PMID:25741868
- Bicc1: ISO from ClinVar PMID:25741868
- Diaph1: ISO from ClinVar PMID:24033266
- Atp6v0a4: ISO from ClinVar PMID:25741868
- Ccnb1: ISO from ClinVar; ISO PMID:16614707
- Qars1: ISO from ClinVar PMID:28492532
- Tp73: susceptibility, ISO PMID:30420492
- Smad4: ISO PMID:12894231
- Dnmt1: ISO from ClinVar PMID:25741868
- Mfn2: ISO from ClinVar PMID:16043786
- Actb: ISO from ClinVar PMID:28492532
- Ercc2: ISO from ClinVar PMID:15982307
- Dysf: ISO from ClinVar PMID:18853459
- Dctn1 (dynactin subunit 1): ISO from ClinVar PMID:19506225
- Col13a1: ISO from ClinVar PMID:25741868
- Il1rn (interleukin 1 receptor antagonist): ISO from ClinVar PMID:25741868
- Thada: ISO from ClinVar PMID:25741868
- Map2k3 (mitogen activated protein kinase kinase 3): treatment, ISO PMID:20980434
- Lman1 (lectin, mannose-binding, 1): ISO from ClinVar PMID:25741868
- Brwd3: ISO from ClinVar PMID:25741868
- Scn5a: ISO from ClinVar PMID:16199547
- Acsf3: ISO from ClinVar PMID:28492532
- Sun2: ISO from ClinVar PMID:25741868
- Sacs: ISO from ClinVar PMID:19779133
- Polg: ISO from ClinVar PMID:21880868
- Cog4: ISO from ClinVar PMID:28492532
- Aldh7a1: ISO from ClinVar PMID:16199547
- Gstm1: susceptibility, ISO PMID:18177825
- Tlr7: ISO from ClinVar PMID:25741868
- Ehhadh: ISO from ClinVar PMID:25741868
- Sdha: ISO from ClinVar PMID:25741868
- Il10: disease progression, ISO PMID:9541628
- Mefv: ISO from ClinVar PMID:25741868
- Lama2 (laminin subunit alpha 2): ISO from ClinVar PMID:12552556
- Top2a: ISO from ClinVar PMID:28492532
- Crispld2: ISO from ClinVar PMID:25741868
- Atrn: ISO from ClinVar PMID:28492532
- Pigo: ISO from ClinVar PMID:28492532
- Bcl2l1: ISO PMID:17311011
- Pgm1: ISO from ClinVar PMID:28492532
- Tlk2 (tousled-like kinase 2): ISO from ClinVar PMID:25741868
- Ptpn11: ISO from ClinVar; ISO PMID:18543080
- Aprt: ISO from ClinVar PMID:25741868
- Apex1: ISO PMID:18503157; ISO PMID:19292061
- Atm: ISO from ClinVar PMID:11606401
- Alg8: ISO from ClinVar PMID:25741868
- Palb2: ISO from ClinVar PMID:17200668
- Bace2: ISO from ClinVar PMID:25741868
- Ufd1: ISO from ClinVar PMID:28492532
- Ift172: ISO from ClinVar PMID:25741868
- Anxa11: ISO from ClinVar PMID:25741868
- Birc2: ISO PMID:16504151; ISO from ClinVar PMID:25741868
- Fmn1: ISO from ClinVar PMID:28492532
- C3: ISO from ClinVar PMID:25741868
- Nbea: ISO from ClinVar PMID:25741868
- Mrpl3: ISO from ClinVar PMID:25741868
- Fanca: ISO from ClinVar; ISO PMID:19012493
- Aco1 (aconitase 1): ISO from ClinVar PMID:25741868
- Ada: ISO from ClinVar PMID:28492532
- Col6a2: ISO from ClinVar PMID:15689448
- Col4a1: ISO from ClinVar PMID:22522439
- Eif2b3: ISO from ClinVar PMID:25741868
- Pygm: ISO from ClinVar PMID:25741868
- Chd1l: ISO from ClinVar PMID:28492532
- Brca1: disease progression, ISO PMID:12773202
- Anks3: ISO from ClinVar PMID:25741868
- Spag5 (sperm associated antigen 5): ISO from ClinVar | severity, ISO PMID:35853859
- Suco: ISO from ClinVar PMID:16199547
- Aldh18a1: ISO from ClinVar PMID:25741868
- Ndrg1: ISO from ClinVar PMID:25741868
- Pex16: ISO from ClinVar PMID:28492532
- Taldo1: ISO from ClinVar PMID:25741868
- Tia1: ISO from ClinVar PMID:25741868
- Rnaseh1: ISO from ClinVar PMID:25741868
- Morc2: ISO from ClinVar PMID:25741868
- Kif1c: ISO from ClinVar PMID:25741868
- Sh3tc2: ISO from ClinVar PMID:25741868
- Dpyd: ISO from ClinVar PMID:10071185
- Sos1: ISO from ClinVar; ISO PMID:27581326
- Colq: ISO from ClinVar PMID:16199547
- Naglu: ISO from ClinVar PMID:25741868
- Pacs2: ISO from ClinVar PMID:25741868
- Flna: ISO from ClinVar PMID:25741868
- Dnmt3b: ISO from ClinVar PMID:25741868
- Atp2a1: ISO from ClinVar PMID:25741868
- Dnah11: ISO from ClinVar PMID:25741868
- Taf13: ISO from ClinVar PMID:25741868
- Itpr1: ISO from ClinVar PMID:28492532
- Gaa: ISO from ClinVar PMID:11071489
- Hspa8: ISO from ClinVar; ISO PMID:21137014
- Tsc2: ISO from ClinVar PMID:21309039
- Ankrd1: ISO from ClinVar PMID:25741868
- Ndufs6: ISO from ClinVar | disease progression, ISO PMID:18559093
- Afg2a (AAA ATPase AFG2A): ISO from ClinVar PMID:25741868
- Cycs: ISO from ClinVar PMID:25741868
- Fasn: ISO from ClinVar PMID:25741868
- Tfg: ISO from ClinVar PMID:25741868
- Flvcr1: ISO from ClinVar PMID:17576681
- Zfyve27: ISO from ClinVar PMID:16826525
- Dnajb11: ISO from ClinVar PMID:25741868
- Etfdh: ISO from ClinVar PMID:16510302
- Lrba: ISO from ClinVar PMID:28492532
- Hira: ISO from ClinVar PMID:28492532
- Usp9x: ISO from ClinVar PMID:28492532
- Msh2: ISO from ClinVar PMID:26845104
- Irf2bp2: ISO from ClinVar PMID:25741868
- Pigg: ISO from ClinVar PMID:17576681
- Stat3: ISO from ClinVar PMID:28492532
- Actg1: ISO from ClinVar PMID:24033266
- Tp53bp2: ISO from ClinVar PMID:28492532
- Prkra: ISO from ClinVar PMID:25741868
- Dnajc13: ISO from ClinVar PMID:25393719
- Ndufv3: ISO from ClinVar PMID:24033266
- Bbs5 (Bardet-Biedl syndrome 5): ISO from ClinVar PMID:25741868
- Erbb4: ISO from ClinVar; ISO PMID:28042953
- Ndufs6-ps1: disease progression, ISO PMID:18559093
- Phkg2: ISO from ClinVar PMID:28492532
- Cp: ISO from ClinVar PMID:28492532
- Polq: ISO from ClinVar PMID:25741868
- Col6a3: ISO from ClinVar PMID:25741868
- Cox10: ISO from ClinVar PMID:22592081
- Map3k1: ISO from ClinVar PMID:25741868

Genes annotated directly: ISO from ClinVar (5716):
Leprotl1, Mink1, Setdb1, Rsrc2, Rin2, Ddx11, Slmap, Spef2, Npepps, Smyd2, Bnc2, Tpp1, Aph1a, Nudt13, Psmc3, Phc1, Kars1, Depdc5, Ccdc126, Sema5a, Gpr4, Cyp2j4, Nopchap1, Pbrm1, Dmc1,
Hmgcr, C8h11orf65, Gphn, Exosc10, Ago3, Mllt1, Nt5c2, Hars1, Guf1, Usp22, Dctd, Rnf17, Fam177a1, Dcaf5, Thoc2, Rps21-ps1, Nova2, Bcs1l, Tbc1d15, Mtx1, Zdhhc8, Tubb1, Cacna1c, Cdh4, Pdcl3,
Itgb6, Sf3a2, Actr3, Sycp2, Tiam2, Cnot2, Slc75a1, Rab1b, Nup210l, Osbpl6, Itgal, Hdlbp, Mrpl54, Mrgbp, C7h12orf54, Dhx58, Cirbp, Eftud2, Atxn2, Rpl38, Mms19, Nfib, Ankra2, Srbd1, Gdi2,
Anks6, Crhr2, Tll2, Frem1, Bco2, Tbrg4, Tpsb2, Ipo7, Ssh1, Otc, Zswim5, Foxp4, Rnf112, Naaladl2, Cetn2, Ptchd4, Irx6, Eif2ak1, Rap1a, Chst7, Txnl4b, Impa2, Ncam1, Pcsk5, Ppp2r3b,
Kdm6a, Atp1b2, Aff1, Ogfod1, Ccm2l, Spint2, Ppm1h, Coq10b, Celsr1, Wwc2, Pnpla2, Clip4, Pcnx4, Tfap2c, Pls1, Mrm2, Zbtb39, Afg3l2, Osbpl11, Ube2o, Smarcd3, Mbtps1, Ccdc69, Csmd2, Grm8,
Rab23, Spred3, L3mbtl3, Sybu, Mark3, Fn1, Sdr42e1, Mier2, Prkcb, Slc23a1, Spint1, Zswim1, Gpn1, Col3a1, Mrpl4, Scnn1a, Ost4, Dll3, Ppy, Usp40, Tti2, Tmem240, Epb41l3, Klk10, Bcr,
Sgo2, Cnot8, Sfxn4, Tipin, Rrp9, Plbd2, Acin1, Lsm14a, Acp6, Mybbp1a, Ncoa2, Sirt6, Cep170b, Fkbp9, Pign, Slc6a7, Alg12, Nhlrc2, Cd83, Abtb2, Sbno2, Pcnt, Atp6v1a, Cog6, Rbms3,
Me2, Cdca3, Phb1, Pcdh15, Ggt7, Mki67, Tes, Psma4, Smu1, Dock9, Ube4b, Naa30, Vangl2, Efnb2, Bag1, Hecw2, Prelid1, Riok1, Fastk, Ifi27, Fgf11, Pak2, Zfyve1, Nol9, Tango6,
Abcc6, Cdk16, Tmem129, Ap3m1, Lrrc49, Xrn2, Serpinb3, Mrpl44, Tm9sf3, Vezt, Vti1a, Ctsl, Actr1b, Syne2, Ptprh, Cyp4v3, Rchy1, Klhdc4, Ksr1, Fbxo38, Ptcd3, Mgat4a, Mreg, Zfp780b, Pxn,
Wdr45, Camkmt, Cd46, Map1s, Abhd11, Taf1b, Fxyd4, Lrrc8b, Npnt, Pstk, Arl6ip5, Cdc14a, Dph3, Aff2, Tlk1, Cwf19l2, Pcsk4, Dsc3, Spidr, Ttll6, Pspc1, Il10ra, Cacfd1, Prpsap2, Vps8,
Sfr1, Wdfy1, Mfsd12, Plk3, Gtf2h4, Entrep3, Lrch2, Cacng7, Mcmdc2, Tmem123, Grm7, Rarg, Slc24a3, Yipf2, Kif7, Emb, Ndufs8, Uba3, Rpf1, Kif13a, Pigp, Slc9d1, Wdr44, Qrich2, Prr11,
Atf7ip, Lrp8, Edc3, Ddb1, Cntrob, Pikfyve, Ccdc17, Zranb2, Ints14, Pdrg1, Ddx19b, Wdr43, Alg11, Reps1, Selenow, Ipo9, Mcoln2, Uba7, Bccip, Cd99l2, Phf10, Pfdn5, Rpl7a, Etv5, Dzip1l,
Top1, Bud13, Clybl, Suox, Aak1, Nup188, Cdh9, Hsdl1, Ttc14, Cdkn2c, Ptprz1, Slc38a6, Nup133, Ikbkb, Zcchc14, Adamtsl1, Stk32b, Rpgr, Adcy9, Araf, P2rx4, Zic5, Dlg2, Smc2, Dll1,
Neu1, Adprh, Fndc5, Mia2, Slc26a9, Cblb, Daw1, Cpxm2, Xpo7, Pfdn1, Scn11a, Ubap2l, Cnot6l, Arhgap10, Wfdc8, Asb11, Map3k11, Rfxank, Mpzl1, Flacc1, Wrap53, Tgm1, Baz2a, Gfra1, Tysnd1,
Zfp280d, Bard1, Pp2d1, Thyn1, Hacl2, Myo9b, Trappc1, Spring1, Hs6st2, Tulp4, Ssr3, Gpbp1, Slc25a19, Emid1, Timeless, Abcd3, Zfp12, B3galnt1, St3gal1, Abca2, Akap8l, Luc7l1, Mctp1, Taf1c, B4galnt3,
Thrap3, Usp48, Piezo1, Glg1, Rtraf, Ric8b, Acsm1, Strap, Zfp3, Vmp1, Cacna2d4, Tulp3, Abhd17a, Pigb, Tbl2, Ncoa6, Arap3, Mx1, Sgsm1, Tmem60, Inpp5a, P4ha2, Bbs2, Man2c1, Patl2,
Cct2, Piwil1, Tvp23a, Mcub, Cuedc1, Mrm1, Reep6, Krt32, Lin54, Cul4a, Pithd1, Tril, Tent2, P3h4, Snx13, Washc4, Aloxe3, Dynlt5, Slc43a2, Man1a1, Slc25a23, Pan3, Tmem245, Loxl2, Pald1,
Mettl25, Fbxo39, Mef2d, Tns4, Dnm2, Gfer, Guk1, Mllt6, Dock6, Slc36a4, Atp2b1, Nuf2, Rpn2, Liph, Scaf1, Celf2, Tbc1d2b, Cstf3, Ifitm3, Fchsd1, Fam234b, Sorbs2, Gnb5, Neto1, Naa40,
Paxbp1, Ttc19, Rad51, Slc38a2, Ppp2r5d, Retreg1, Hdac5, Hectd3, Cdo1, Bicral, Rnf168, Cers4, Arhgef37, Ift56, Lmf1, Zcchc24, Slain2, Hmgcll1, Ube2d2, Tmx4, Psmd9, Tle1, Prpf38a, Cdk19, Pmel,
Ankrd28, Misp, Runx1, Tead1, Tln1, Rbl2, Rnf220, Tmtc3, Zfp64, Ddx56, Eqtn, Rgs7bp, Washc1, Dlg1, Usp31, Ctcfl1, Tp53, Dip2a, Elk1, Glt1d1, Rnf213, Cep41, Rhobtb2, Shc4, Ppp1r13b,
Eif4e3, Supt16h, Slc25a5-ps11, Gucy2f, Zfp512b, Eif4h, Epcip, Tomm70, Fhod1, Ccdc12, Tial1, Tspan6, Adgrf4, Lipf, Naxd, Rmdn3, Amd1, Nr2c1, Tnnt2, Tnfsf9, Dcc, Rapgefl1, Pum2, Arhgef3, Vps51,
Slc49a4, Arfip1, Mlc1, Flot1, Arr3, B4galt1, Foxf1, C18h18orf54, Nudt14, Dhx57, Zc3hc1, Npl, Gramd4, Sgta, Commd4, Calcoco2, Eif3i, Taf7l, Dcxr, Psat1, Hnrnpdl, Fkbp11, Zfp276, Matk, Hace1,
Arhgef11, Samd4b, Atr, Tinf2, Marf1, Pelp1, Rcbtb1, Dock3, Epb41l1, Hspa1l, Grpr, Ttc9, Per3, Tubgcp6, Pi4k2b, Dtnbp1, Creld2, Acd, Rad54l, Prune2, Rrp12, Rhbdl2, Mastl, Adamts20, Aadat,
Tti1, Mrpl2, Tpk1, Trpm3, Eif2ak4, Gtf2b, Gtf3c3, Caprin1, Ranbp9, Mlxip, Ralgapa1, Dchs1, Tcf7l2, Extl2, Synj2, Clptm1l, Kif15, Tep1, Znhit6, Tarbp1, Cplane1, Slc5a11, Ndufa1, Crk, Yif1b,
Dchs2, Dnase1l2, Stat1, Sec16a, Dgkd, Mmp21, Dclre1c, Atp2a3, Dcun1d2, Elmo3, Gtf3c1, Hmgn1, Hoxa11, Rcbtb2, Slc7a11, Dus1l, Cox7a2, Kiaa0319l, Ggps1, Ccnq, Ebf1, Pank3, Ubr5, Urb2, Fam13a,
Itgae, Blm, Slc44a1, Vps50, Gnai1, Scn3a, Eps8l1, Serpinb5, Nrxn1, Gphra, Pcyt2, Acoxl, Acad10, Arhgef10l, Zfp606, Ubr3, Itpr2, Sgo1, Pdia2, Pik3cg, Mpnd, Usp45, Tor3a, St18, Ankrd23,
Plekhm2, Tnks, Wdr26, Tle2, Psmd4, Prkg2, Cela3b, Hunk, Abhd5, Lactb, Xpo5, Phf14, Nolc1, Plekhg3, Slc25a46, Ablim2, Uhrf2, Nedd4, Txnrd1, Commd1, Ap1g1, Gca, Myo1b, Pja2, App,
Abl1, Wdr88, Gga3, Arfgap3, Gbp5, Fkbp5, Camsap1, Srpra, Mroh1, Nedd9, Armh1, Anxa7, Mgat4b, Gcn1, Picalm, Hap1, Rgs11, Vps54, Hadhb, Gramd1a, Nup42, Slc6a14, Stkld1, Slc38a8, Ppp6r2,
Col24a1, Tulp2, Suclg1, Golim4, Cdt1, Stn1, Dimt1, Dhdh, Utp20, Ptma, Ttc21b, Mapk6, Obi1, Sh3rf1, Gng7, Asap2, Trmt11, Pbk, Gosr1, Tmem70, Leng8, Metap1, Med14, Polr2b, Galc,
Zic2, Appbp2, Htr7, Ecpas, Myrf, Epha1, Asah1, Greb1, Aldh16a1, Ociad1, Gcfc2, Oasl, Ppp1r21, Rnf111, Tut7, Mb21d2, Set, Trim24, Ankrd13d, Tiam1, Fig4, Cuta, Krt34, Mrpl38, Lasp1,
Smyd4, Prdm4, Ndufa9, Rps8, Hsp90aa1, Kif4a, Mtrr, Prpf19, Kpna3, Mapda, Ice2, Muc6, Slit2, Nrbp2, Hes1, Plxna3, Qrsl1, Anapc4, Zfp287, Nfe2l3, Dhx40, Tbrg1, Insr, Sh3gl1, Bcl11b,
Vps41, Tmem25, Dnah10, Spata25, Tcf7, Dgcr2, Rad17, Mrpl20, Unc50, Pamr1, Hbp1, Pcgf1, Clic1, Tspan3, Anln, Aqp1, Dennd5a, Hcls1, C2h5orf22, Smarca5, Psrc1, Drc11, Ano1, Col16a1, Kctd20,
Rev3l, Snx29, Csf2ra, Nrap, Itsn1, Acsl5, Lrrc56, Ro60, Hal, Ndufa12, Sall3, Sptbn4, Lmnb1, Rubcn, Aldh2, Ciao2b, Epb41l5, Trim46, Pick1, Ubr7, Rnf157, Nampt, Ssbp1, Lima1, Nxn,
Myo7a, Parl, Cpeb4, Pde5a, Zfp518a, Tfdp1, Ccdc117, Plekho1, Slc35b4, Fbxw4, Papss1, Ano2, Pdss2, Atp5mc3, Zfp57, C5h1orf122, Fry, Grn, Cabin1, Sqle, Letmd1, Rwdd1, Mta1, Map3k14, Sdhaf4,
Ext1, Atp6ap1, Srsf11, Entr1, Cenpc, Recql5, Clta, Plxnb1, Ppl, Ppox, Ccnh, Itga2, Chst10, Nars2, Psme2, Cep70, Aplp2, Usp42, Adat1, Herc2, Synrg, Bpnt2, Ddx46, Nipsnap1, Atat1,
Higd1b, Trappc2l, Ccdc124, Gpsm2, Abcc8, Guca1b, Camkk2, Ssrp1, Rnf38, Paip1, Ccdc134, Zfp473, Rfc2, Tenm2, Mysm1, Rbmx2, Aifm3, Tns3, Cdpf1, Espl1, Atp6v0a2, Camsap2, Casp4, Gmps, Nfyc,
Dnajc19, Slit1, Cyrib, Rpl27a, Elovl5, Eri3, Litaf, Psen1, Fut8, Plekha7, Aldh3a1, Col5a1, Arl4a, Eml3, Sppl3, Uchl3, Adam19, Stk35, Def8, Rrp15, Rabggta, Aldh1a1, Dnmt3a, Otud3, Nkd1,
Cage1, Vit, Tnik, Usp32, Med15, Polr2k, Tmprss12, Asb18, Frmd5, Tmem63a, Elp2, Itgax, Ptgr2, Ddx31, Bsdc1, Mst1, Mtch2, Vill, Adgra2, Sec14l5, Nupr1, Pctp, Lrcol1, Dgkz, Scml4,
Frg1, Mmut, Ube2d3, Kcnab2, Calcoco1, Gdap1l1, Olr1, Kiaa0232, Tedc1, Casp8, Arid4b, Alg6, Capn10, Hhat, Plekha6, Mrps18b, Rdx, Ctr9, Baiap2, Ciao3, Mif4gd, Zfp609, Gdpd1, Prkd3, Engase,
Nfrkb, Pkp3, Cxhxorf58, Pcnx1, Snx9, Rnft1, Prss36, Rap1gap, Arsa, Clnk, Ciita, Cops2, Rab3il1, Sema7a, Tubg2, Uckl1, Plxnb3, Hip1, Cntnap1, Tle6, Eif4g2, Tox2, Zfp592, Smad9, Osbp,
Lhx5, Dlgap2, Aplf, Ermap, Cd5, Tnfrsf25, Slc7a1, Lsm4, Casp2, Ms4a6a, Ryr3, Zbtb43, Sfi1, Clca2, Tbc1d10a, Osbpl7, Abr, Ss18, Bcl9l, Eif4b, Uqcrb, Bckdk, Mtx2, Fhip1a, Ube2i,
Arl8a, Bahcc1, Slc26a8, Rock2, Aldh9a1, Mcam, Dsg3, Prmt2ip, Rab5a, C5h1orf87, Frrs1, Tctn2, Rhcg, Rragd, Slf2, Rabl6, Uap1, Rai1, Rab6a, Bicra, Ppfia3, H2az2, Plxna2, Pes1, Ppp1r14d,
Cmip, Ebna1bp2, Wdr37, Tgds, Phf2, Zfp110, Commd7, Ano4, Ppil2, Sort1, Fbn2, Cpsf2, Vps52, Rexo1, Uba6, Rnf40, Tgfbi, Map3k8, Dcst2, Ctsk, Dlgap3, Sumo1, Abca5, Selenon, Rab8b,
Alyref, Ncor1, Eif1ad, Ubn1, Psenen, Nol8, Ikzf2, Eogt, Wdr53, Bend2, Ppwd1, Atp6v1b2, Fez1, Osbpl1a, Atp9b, Tmc5, Rps6ka3, Cdkal1, Zfp77, Zfr, RT1-DMb, Fanci, Hprt1, Thsd7a, Mrps15,
Fermt2, Cyb561d1, Celsr2, Fnbp1l, Txndc11, Fndc3b, Nfic, Nudcd1, Lrch3, Bud31, Hsd17b7, Myef2, Tmem273, Rap1b, Clec19a, Sema6b, Decr1, Gtf2h1, Dhx32, Dock1, Eea1, Ceacam20, Jaml, Gtpbp10, Muc20,
Pla2g4d, Slc38a10, Srgap3, Tmem175, Necap2, Dctn2, Limk2, Tmem106c, Rtp4, Zng1a, Grik2, Rnf187, Mettl1, Mfsd11, Plxnd1, Man2a1, Banp, Fgl1, Dhdds, Pou2f2, Slc44a3, Stag1, Sds, Ssc5d, Ifitm1,
Cdyl, Pea15, Cadm4, Matn2, Zbp1, Lrrc1, Casd1, Ero1b, Ythdc1, Fah, C2, Btf3l4, Mtg1, Zfp467, Mei1, Otulinl, Pabpc4, Cab39, Ccn4, Ccdc154, Nudt5, Tsnare1, Dock4, Ncaph2, Dnase1,
Bmp2k, Slc9a8, Cep135, Ndufb6, Fam227b, Rnf150, Zfp521, Cables2, Helz2, Dock5, Stx8, Lef1, Wdr49, Ncoa5, Nav2, Jakmip1, Rusc2, Dck, Tmc4, Rab34, Kat6a, Nsun6, Gusb, Slc7a6, Pdgfrb,
Ube2t, Nsmce4a, Eml1, Ankrd46, Chchd10, Cdk5r1, Coq10a, Josd1, Rab13, Ltv1, Tmem127, Hmgb3, Peli2, Abcg1, Rbm33, Xiap, Topbp1, Stam, Slc22a18, Kpna1, Fbxw2, Supt20h, Kank3, Cept1, Kcnip1,
Gigyf1, Adarb2, C20h6orf89, Crybg1, Exosc4, Cops7a, Galk2, Galnt2, Uri1, Wdr74, Serpinb8, Hepacam, Fgfr1, Il1rl2, Ptger2, L3mbtl4, Smyd5, Casz1, Pfkfb3, Kash5, Dmrta2, Mon2, Kcnk6, Cd3e, Heg1,
Tbc1d24, Trip4, Il1rap, Mypn, Cdc6, Gamt, Wdr13, C5h1orf159, Ctf1, Mras, Cnga2, Lrguk, Kif1b, Rnmt, Plagl1, Arhgap15, Cdk12, Spmip6, Slc7a5, Trmt2a, Otub1, Vwa3b, Eral1, Gadd45b, Ncf4,
Ngb, Gpat4, Camkk1, Troap, Kdm5b, Zfp185, Mgat5, Lmtk3, Dcaf1, Adcy4, Setd5, Scin, Pik3ap1, Cul1, Rbm17, Gnb4, Taf5l1, Slc66a2, Kdelr3, Ap2a2, Spdef, Pink1, Nbeal1, Tle3, Atox1,
Timd4, Pmepa1, Garin1b, Plekhs1, Spon2, Itm2b, Ints3, Gsk3a, Cfap20, Epb41, Hexb, Cyb5r1, Cbs, Rab40b, Abcc10, Dlg3, Atg4c, Tprg1l, Proser3, Steep1, Akna, Usp25, Mecp2, Swt1, Igsf9,
Actr2, Smarcal1, F3, Elac2, Cnksr2, Map3k7, Srebf2, Apmap, Tnfrsf21, Lrrc41, C11h3orf70, Rbpms2, Ablim1, Btbd2, Cmtm8, Zfc3h1, Pmm1, Trmt1, Adck2, 6430548M08Rikl, Tmem40, Saal1, Mtarc1, Psme4, Sdad1,
Rab9b, Rgsl1, Hycc1, Uba1, Snapc3, Rab5c, Zfp703, Med27, Nprl2, Knop1, Shank3, Atxn2l, Pmm2, Psma7, Unk, Slk, Tmem221, Rfng, Sorl1, Ncs1, Avl9, Ptp4a2, Smg5, Ccdc149, Tlcd3a,
Rnf135, Myh3, Supt5h, Fam78a, Arrdc3, Foxp2, Hook1, Lpp, Dtymk, Scmh1, Pappa2, Zfat, Dnm3, Dcaf4, Pde2a, Cpne8, Dagla, Glb1l2, Usp47, Tram1, Tmtc1, Aqr, Nipsnap2, Efna5, Ccdc158,
Scaf4, Pias1, Prrg1, Ccno, Prpf8, Wbp11, Mmp14, Scamp5, Ahr, Dnajb14, Tshz2, Eda2r, Appl1, Pde1a, Lrsam1, Shisa5, Epb41l2, Cnbd2, Wdr1, Sec61b, Larp1b, Hebp2, Krt71, Slc3a2, Fbrsl1,
Zfp507, Ganc, Echs1, Slc29a1, Fbl, Noc2l, Ccdc167, Zup1, Cep57l1, Khsrp, Lyst, Ppp1r12c, Skor2, Adamts15, Adhfe1, Aoah, Pld2, Zc3h3, Dis3, Aldh1b1, Galk1, Slc16a1, Prkcq, Eif3m, Cep164,
Slc27a5, Stard13, Plcd3, Pla2g7, Adat2, Marchf5, Sqor, Asgr1, Nmu, Dis3l2, Wdfy3, Secisbp2l, Armc10, Syt6, Fbxl4, Pask, Chp1, Dctn4, Orc5, Stmn3, Dhrs7, Stac3, Spen, Cacna1g, Ube2v2,
Ltbp1, Atl2, Tex261, Dlgap5, Ndc80, Ca4, Smo, Prrc2a, Opa1, Npas2, Ruvbl1, Mphosph8, Rnf224, Zdhhc18, Lhx6, Cracdl, Maged1, Zfp746, Hmgn2, Sirt2, Bpifb4, Utrn, Ppp2r5b, Atxn7l1, Usp37,
Adad1, Col22a1, Chfr, Rnft2, Camk2d, Ttll9, Lpxn, Fcgrt, Cep104, Galr3, C17h10orf67, Myo6, Mad1l1, Zkscan2, Rcc1l, Rbm7, Spats2l, Myocd, Eif5a, Rsph9, Lrrc47, Pkmyt1, Grhl1, Lmbrd1, Ankrd52

Identifier: DOID:4362
Synonyms: cancer of cervix; cancer of the cervix; cancer of the uterine cervix; cervix cancer; cervix cancers; cervix uteri cancer
Parent terms: is a uterine cancer; is a Uterine Cervical Neoplasms
Child terms with annotated genes: cervix carcinoma (45)
